Set: elavl2
Organism: Homo sapiens
Source: Harmonizome dataset GeneRIF Biological Term Annotations
Set type: biological term
Association: gene-biological term associations from literature-supported statements describing functions of genes
Measurement: association by literature curation
ELAV like neuron-specific RNA binding protein 2. The protein encoded by this gene is a neural-specific RNA-binding protein that is known to bind to several 3' UTRs, including its own and also that of FOS and ID. The encoded protein may recognize a GAAA motif in the RNA. Three transcript variants encoding two different isoforms have been found for this gene. [provided by RefSeq, Jan 2010] (NCBI Entrez Gene Database, 1993)

Genes (2):
- GRID2 (glutamate ionotropic receptor delta type subunit 2)
- ELAVL2 (ELAV like RNA binding protein 2)
